Transcription factor: IRF1 (interferon regulatory factor 1)
Species: Homo sapiens
Database: ChEA3, ReMap ChIP-seq library
Content: genes near the strongest ChIP-seq peaks of the factor, merged over experiments

Putative targets (1452):
CIRBP, FOSL1, CIRBP-AS1, MIDN, ANXA2R, CCDC85B, FIBP, FAM174C, IRF1, H4C9, H3C4, MIR4258, H2AC11, CKS1B, H2AC7, C11orf68, SHC1, H2BC11, H2BC7, DRAP1, H4C4, H2BC12, H2AC12, MIR3143, H4C2,
ATP5F1D, H3C2, FLAD1, MALAT1, H4C5, HMGA1, H2AC4, FOXO3, MIR6835, SLC2A1-DT, SLC2A1, ZBTB35, H4C1, H2BC6, DUSP1, H3C1, LENEP, HNRNPF, TRIB3, CBARP, SMAD3, CTSW, PYGO2, UBC, H2BC8,
H2AC8, MIR5188, TGM2, LINC01629, H1-1, H2BC5, MYH9, KLF6, EHD1, H1-4, SMIM29, RNU6-560P, CIMAP1B, SNORD3J, AGRN, IER5, CBX4, CARINH, RBCK1, RHOF, H4C8, ZC3HAV1, H2BC3, LINC01089, H3C10,
TYMP, SETD1B, SKA2, DDIT4-AS1, PRR11, SOCS3, MIR192, LINC01303, MIR194-2, VAMP5, LINC01816, H2AC14, BBC3, BHLHE40-AS1, PSMB8, PSMB8-AS1, PSMB9, H2BC14, H2AC13, H4C11, HOXB4, H4C12, IFIT3, H2BC13, MIR10A,
MIR661, H3C3, ISG15, ZNFX1, SNORD12C, ZFAS1, ZBTB7B, H3C6, IRF2BP2, FLT3LG, MIR301A, UGCG, PSME1, BHLHE40, LIF, DDIT4, SNORD12B, ARRDC3-AS1, EFEMP2, EMC9, SNORD12, TAP1, HES4, PPP1R14B, LIF-AS1,
MIR194-2HG, MIR7703, KLHDC7B, IFI35, RNF31, H2BC15, JUNB, PLAU, HOXB5, H2AC15, FKBP2, SCO2, PSME2, TAP2, MIR3190, ARRDC3, HEXIM1, MIR4668, PLCB3, BCL3, MIR5684, NEAT1, SLC25A37, MIR4505, RNF181,
MIR4645, LINC00677, CFLAR, ZFP36, TNFAIP2, RN7SL126P, RN7SL356P, PBXIP1, DLGAP1-AS2, RPL13A, FITM1, PLAAT4, MIR4530, LINC02038, EXOC3L4, EHF, EFNA2, ARHGEF19, ITGB1-DT, MIR21, TNIP1, RPL27, ETS2, PLEKHG2, LINC01554,
H2AC6, RNU6-927P, SNORD32A, H2BC4, PTP4A2, NRSN2-AS1, MIR612, MIR3128, APOL2, VAMP8, GGCX, SNORD33, MIR8085, MIR6750, SNORD34, SNORD35A, NQO2, LINC01011, HOXB3, H1-3, HOXB6, PRDX2, EPHA2, PLAAT2, BAZ2A,
ZMYND8, PRMT2IP, NRSN2, LINC01977, PCBP1-AS1, FTH1, PIH1D1, VEGFB, ARHGEF19-AS1, ALDH16A1, USP39, NMI, MPV17L2, CUEDC1, TMEM150A, LINC00656, HEXIM2, NUMB, IFIT2, PLEC, LINC00184, RNF213, RN7SL629P, SAT1, GPR137,
GABARAP, MYEOV, DBP, H2BC10, PTPN1, ZNF213-AS1, PIM1, STAT1, CCDC9, EIF1, IDO2, CD40, PLCD3, EEF1G, NR1D1, PHF23, SNORD59A, H3C8, DNAJC4, ATP5F1B, ICAM2, RPS11, MFSD11, ACBD4, ABALON,
TMEM51-AS2, MIR636, PNPLA2, RNU6-450P, GLRX, SRSF2, H1-2, ZBTB38, CD274, H2AX, ITGB2-AS1, SNORA52, ANXA2, RNASEH2A, PIDD1, SERTAD2, RPLP2, CDCP1, LTBP4, RAB24, PRELID1, NABP1, RNU7-45P, RNU6-606P, SNORD35B,
SERPINB1, RN7SL174P, APOL1, MIR4638, TRIM41, ZNF213, IER2, STX10, H2AC16, MIR6747, MIR6749, LTBP3, FOSB, RNY4P34, H1-5, ITGB2, HSPA1B, C2CD2L, ITPRIPL2, HRC, NKILA, MIR4738, MXD3, H4C6, RN7SL236P,
UNK, NEK8, ERRFI1, TLCD1, TRPT1, SERTAD1, TRIM7, ANKRD40, XXYLT1-AS2, PTPRJ, ZNRD2-DT, ZNRD2, NUDT22, LINC02288, SNORD4B, CRACR2B, SNORD42A, HSPA1A, RNF19B, MCL1, RN7SL36P, SNORD4A, TMEM51, HSPA1L, TMEM51-AS1,
RNA5SP383, FAM3C, FAM89B, OSM, SNORD96A, H3-3B, MACC1, SNORD42B, DVL2, SNORD95, VAT1, MIR454, ERCC1, RNU6-952P, TXNIP, LAPTM5, C10orf55, PMEPA1, STX5, CFL1, RND2, TRPM4, SOCS1, H3C11, DLGAP1-AS1,
PYGB, ELP5, MIR4492, RMI2, WDR74, RNU2-2, RAB3A, LINC00880, RPL23A, RNU6-919P, PLP2, IRF2BPL, AHNAK, BCL2L1, TMEM179B, MAGIX, TUT1, LINC02068, HAPSTR1, DPAGT1, BAD, MANCR, NXF1, MIR6514, TMEM223,
H4C13, APOLD1, CA11, ZFP36L1, CTDNEP1, MIR150, TBL3, STOML1, PML, RAB34, MED29, USF1, MIR6748, DDA1, PAF1, ZNF217, PIEZO1, NOXO1, LINC00189, GFER, PPM1N, ABHD8, SLC17A7, RNU6-118P, BACH1,
UPK2, MIR1469, CXXC5-AS1, LGALS3BP, BCL9L, HMBS, ARF6, METTL23, SNHG32, IRF9, STK40, JMJD6, RTN2, BIRC3, EHBP1L1, SCYL1, DEPP1, SECTM1, C2orf68, CXXC5, JOSD1, SLC16A3, FTL, INF2, MIR7113,
MIR4691, NDUFS8, CREB3L4, MIR4750, SOS1, RNF151, H1-6, SERTAD3, VEZF1, LINC02300, SNORD48, SYNGR3, SLC39A1, TSTD1, SH3RF1, TCIRG1, NOD2, PRR34, LINC01547, RNA5SP478, GTPBP1, H4C3, CIC, SLX9, LASP1,
LINC02324, MIR6737, SLC23A1, MIRLET7BHG, SNORA78, PHF13, TNRC18, MGAT1, MOV10, SNHG9, CALR, PRR34-AS1, RERE, RPS2, SREBF1, MIR146B, ADAMTSL4-AS1, TBC1D17, PTPRJ-AS1, RNU6-1093P, CUEDC2, CD151, WWTR1-IT1, BLVRA, IFT56,
PAN2, ZNF598, IL23A, HOXB8, NPW, E2F3, ENSA, PNKP, MIR6787, AKT1S1, FMNL1, HS1BP3-IT1, FAAP20, C10orf95-AS1, LUC7L3, NR2F2-AS1, ZC3H12A, MIR6732, LITATS1, MTA2, H4C7, HNMT, ZNF865, FARSA, KLHL21,
RNU2-62P, MIR6515, ZNF487, CRTC2, PPFIA3, ERF, POLR3GL, C10orf95, ANKRD34A, RACK1, VASP, CDKN1B, C19orf73, MAT2A, SNORD52, RPL18, SLC49A3, FIZ1, LINC01962, MZB1, CLIC4, SNORA64, IFI30, ZNF524, RNU4-47P,
HPCAL1, SPHK2, ZNF784, USP25, ACTB, SUPT4H1, JTB, C1orf116, NR2F2, MAX, FARSA-AS1, BAK1, RNU6-307P, MUS81, SNORA10, ACSL5, MGAT4B, HMGN4, G3BP1, SNORD22, RN7SL809P, MIR6827, MRPL40, ZNF580, ZNF581,
SLC25A22, FOSL2, H3C7, PFKFB2, MIR31HG, LINC02362, SRSF10, RNPEPL1, SNORD30, RN7SL219P, ATOX1, PRICKLE3, ANKMY1, PTK2B, PRCC, CCDC106, NRL, H2BC9, ZFP36L2, SQSTM1, TRIM35, CACYBP, GALK1, MIR3137, PTGES3,
MIR6088, LSM2, TCEANC, MIEN1, SNORD28, STK11, PANO1, LBHD2, SERPINB6, SDC4, PGS1, PCGF3, SNORD27, RAD23A, SBNO2, RIPK2, GRINA, LINC01126, SNORD26, GNA13, TUSC2, MEF2D, SNORD25, SNHG1, PLGRKT,
MIR3188, SLC3A2, CDC42EP4, UBE2L6, PTMA, THRB, ERAP1, SYCE3, DCAF11, RASA1, ZBED5-AS1, KCNK4, PCBP1, HYAL2, DHRS3, FCGRT, GSK3A, JUND, LINC00881, TRAF4, C19orf33, C6orf62, U2AF1L4, TNFAIP3, PSENEN,
RN7SL262P, RN7SKP150, MAP3K8, PERM1, ZBED5, ZNF628, MIR4420, YIF1B, MIR4710, MT2A, MIR5695, PRX, FOXL1, CLDN9, R3HDM4, SMG9, MRPL24, CD47, SYCE2, TLE3, RN7SL688P, HMG20B, NDUFB10, NCAPH2, GRB7,
PROB1, RIPK1, MIR4728, ENO1-AS1, KCNN4, RBM43, RPS12, TFAP2A, FASTK, IGFLR1, B4GALT5, TMBIM1, THRB-AS1, ATXN1, BAHCC1, TMEM72-AS1, SNX20, PADI1, EREG, PRR29-AS1, YWHAQ, TAF6L, PEDS1-UBE2V1, PEDS1, ENO1,
ELK4, IL10RA, LINC02205, RASSF4, ZNHIT2, JAG1, SLC11A2, SLC38A2, OLMALINC, STUB1, LMF2, MRPL49, TNFRSF12A, CTDSP1, FAU, GUK1, PMAIP1, TMSB4X, CD7, CLDN6, SNORA57, SH3BP2, F11R, CSKMT, PROCA1,
MFSD12, KCNK6, C11orf98, UQCC3, RNU4ATAC18P, WTAP, SNORD101, NUB1, CHD8, TMUB1, ITGA3, PPP1R15A, RNU6-1098P, TINF2, MIR1260B, JMJD8, RN7SL600P, RASSF1-AS1, LIN37, ZBED11, FBXL5, SOX12, H3C12, CCDC57, LBHD1,
H2AC17, RNU7-40P, VEGFA, RPL23, TCF7L2, CFAP45, MIR4259, TM7SF2, KISS1R, KAZALD1, ESYT1, ZC3H10, H2BC17, TOMM40, AGPAT3, MBNL1-AS1, LSM10, NIPAL3, SBNO1, MIR8072, RPL3L, RAB13, TRIP10, DUSP6, MIR6753,
MIR1244-1, THAP9, GPR108, RNU6-189P, RPS16, ROM1, THAP9-AS1, SLC68A1, MIR4740, SHKBP1, LAMA5, RPL41, LINC00336, SEC31A, HIF1A-AS1, SUPT5H, CATSPERZ, PRR29, PARD6B, AGAP3, IRF2, RNU2-58P, RHBDL1, LINC01825, ZBTB48,
EDN1, HIF1A, EIF4A2, MAML2, SSBP3, SRSF1, SNORA21, MIR6791, FAM111A-DT, EML3, CDK5, MKNK1, HCG11, TGFBI, MIR26B, KPNB1, BROX, MRPL52, MOB3C, MIR4754, SLC7A7, BAX, DUSP28, RPS5, SNORD100,
CLDN7, CLCN6, MAP3K1, THOC6, MRPL55, ESRRA, STAT2, ACOT9, FAM111A, MIR6751, RGS16, SNORD2, MIR3918, DUSP10, HCFC1R1, RNY4, AMIGO2, AIDA, ZMIZ1, SRMS, PSD, PCED1B, SNORA33, RNU6-502P, PTK6,
SYVN1, FNDC11, STPG1, PLEKHA4, LIN7B, MBNL1, UBXN1, LIX1L, SLC4A2, DRAM1, SKI, LINC00847, TFAP2A-AS1, ZSCAN16-AS1, C1orf35, MMP14, MIR3175, RN7SL466P, PDXK, MIR6728, ITPRIP, ZNF837, MTHFR, MIR301B, HEIH,
MIR130B, SACK1E, MIR3189, ZMIZ1-AS1, SYS1, RNU6-1128P, MIR6513, DUSP5, WDR24, PSAP, RNU6-97P, RNU6-9, CCNL1, RASSF1, MIR1248, SNORA81, CDT1, MIR4470, ASPH, BEST1, HYAL1, FLYWCH2, ZMYND10-AS1, MED16, RDUR,
NAIF1, SLC25A25, FRMD8, SNORA21B, ETFB, RNF208, LINC00899, MAP1LC3B, DDX3X, RHOT2, TMEM134, CD55, SNORA63, ALCAM, HSP90AB1, TNP2, RN7SL473P, ITPRID2, LINC02541, KDM6B, MIR29B1, CSRNP1, SYT5, ARID1A, LTBR,
ZKSCAN8, NEDD8, GIPR, SNORA4, GMPR2, CYSRT1, NEDD8-MDP1, ATP5F1E, TNFRSF10A, SERPINB9P1, INTS5, HSD17B1, BLOC1S4, GDF15, MED15, RNU6-304P, GRAMD2B, KLHL22, TRMT112, PRDX5, DNAAF3, AMOTL2, MOGS, MIR200CHG, ATXN7L3,
ZNF205, MIR6090, MIR324, RN7SL346P, SYS1-DBNDD2, FGD6, IFIT1, TUBA4B, ADAM19, MIR200C, BICRAL, MIR642A, ATG16L2, MIR5689HG, ACTG1, RN7SL2, PLAUR, NHERF2, VEZT, STARD10, RNU6-1273P, ARAP1, ID3, SDF2L1, COASY,
HOXB-AS2, SCD, SPATA24, HIRA, MIR141, CLDND2, GCDH, SH2D3A, ALDH3B1, MSL1, KLF1, MAP3K14-AS1, RNU6-176P, LINC00518, MIR23A, BTN3A2, DNASE2, RAB5B, DEPDC1B, PTPN6, POLR2G, MIR27A, RNF224, FOXC2-AS1, CHD2,
COPZ1, MIR4736, NFE2, MRPL53, HOOK2, MIR24-2, TBCC, EFHD2, IFITM1, ZBTB7A, ANXA1, CANT1, POLD4, EEF1A1, CFLAR-AS1, GADD45A, PMEL, RPS27, MIR1208, SH2B3, GPR152, TPM1-AS, CABP4, FBXL15, CASC19,
ACP2, MIR1293, RNASEL, IL40, GANAB, C22orf39, NAT14, NR1H3, ANTXR2, MIR29A, TMC6, FOXC2, PNRC2, DHRS9, LRRN4CL, ZSCAN31, DENND4B, RNU2-23P, TMEM88, ZNF775, SMAD6, NME1, NME1-NME2, CNPY4, NOP10,
FBXO31, NUTM1, APOF, RN7SL66P, ANO8, TAF6, RN7SKP249, SCNN1A, RN7SL63P, GTPBP3, RNU7-1, TOB1-AS1, NACC1, HHEX, HFE, CTF1, KMT5A, CDC42BPG, PRCD, RN7SL836P, NFKBIZ, TRIM38, SP100, TMC8, MIDEAS,
PNKD, SLC30A1, TRABD2A, BTN2A1, LINC00705, AAMP, RNU7-26P, MIR6076, CORO1B, SERPINE1, ACTN4, BTN3A3, WBP4, ZNF579, BCL7C, ISG20, RASIP1, NIT1, PFDN2, RNU6-390P, ELF1, ATP5IF1, TOB1, MRPL48, ARHGAP26-AS1,
MRPL34, TUBB1, TRMT1, ESYT2, SLC34A3, MIR6855, NIBAN2, TMSB10, AMN1, HIVEP1, ITGB4, C12orf57, YWHAG, PTOV1-AS2, BCL10, P4HB, MIR762, CPLANE2, RN7SKP239, CASP8, CXCL3, ATP1B1, ERAP2, MYOF, CYB5D1,
ACTR3, CALM2, CAPN10-DT, CAPN10, EML2, ATF3, HINFP, MCM7, AP4M1, IFITM3, CBLC, SLC12A6, ADGRF1, IZUMO1, ANXA3, PRM3, ELOVL5, SLC25A45, APOL6, RNU7-38P, ISOC2, MLPH, B3GAT3, PADI3, MLX,
CFAP58-DT, LSM4, B2M, RNF225, PCYT2, ISG20L2, SLC7A11, PATL2, RNA5SP296, BTN1A1, CFAP58, POLR2L, GNG3, VPS11, CBX3, BSCL2, ZNF436-AS1, BCL2L12, CCDC3, RHOC, PRKD2, QPCTL, TTC31, LAMB3, RNU4-27P,
CLCF1, OPTN, SNRPD2, LINC01215, U2AF2, RALB, ZNF436, MED24, IRF3, TRIM25, CCDC142, LRRC25, DNAJC8, LINC01970, METTL25B, VSIR, RPS21, SCARB1, ZMYND10, DDAH2, SEMA4B, WBP1, ZSWIM6, MIR222HG, RN7SL197P,
TENT5B, RNU6-921P, TSPAN4, PLSCR1, MX1, ARID3A, CCRL2, MIR6782, SCARNA12, CRIP1, CCNT2-AS1, HNRNPA2B1, ZNF485, MRFAP1L1, MIR548H2, TMEM185B, CDC42SE2, THAP3, ASIC3, HES1, NKG7, ARHGAP12, FEM1B, OASL, USP3,
CYREN, NUAK2, GIPC3, CCNT2, REC8, CEND1, PDGFC, UBE2I, ITGB7, CATSPERG, PRMT1, PLD1, ARHGDIA, SSC5D, FSCN2, C3, TMEM139, CCDC116, NPB, CYB561, NEMP1, CALCOCO2, MIR4692, NAGLU, TMEM140,
TASOR2, RN7SL499P, ABCA7, NAB2, JUN, ATG2A, TRIB1, TPM1, RNU6-1183P, MIR222, MIR5689, ZNF764, EML2-AS1, PRR12, PRM2, LINC02029, GTF2I, ZBTB3, MT-TH, MT-TS2, MT-TL2, MT-ND5, CDK2, MIR3620, MBLAC1,
JUN-DT, SAMSN1-AS1, MIR4647, CYBC1, MT-ND4, GJC2, LMAN2, GADD45B, HSPB6, PHLDB2, RUNDC1, PGAP3, SLCO4A1, TSPAN15, MRGBP, GLB1L, MIR221, OGFR, MT-ND4L, LINC01619, NARF, STK16, MT-TR, PROSER3, RN7SL803P,
VPS28, SIRT7, PTGES3L-AARSD1, WWTR1-AS1, PPP2R5B, PRSS8, IFITM2, PTGER4, SLC37A4, MT-ND3, LAMA5-AS1, IQCN, MT-TG, ZKSCAN3, TEDC1, PTPRCAP, RGS14, KAT8, RN7SKP193, RN7SL128P, MVP, PTGES3L, HIF1A-AS2, PRELID3B, CASP2,
IFI6, PAGR1, MIR106B, PALLD, NOSIP, RNU6-1105P, LAP3, MIR93, ALYREF, STX1A, ENG, MTIF3, MIR25, HYAL3, RHBDF2, MT-CO3, NAA80, MT-ND6, DLG4, MIR6730, MYL4, MT-TE, MT-CYB, LINC01800, VAV1,
MB, TOB2, COX4I2, MIR6893, ANAPC11, LIPA, CYB5B, SFXN3, IFIT5, INO80B-WBP1, GADD45GIP1, COPB1, HNRNPUL2-BSCL2, CSNK1D, HNRNPUL2, INO80B, PDZD7, RNU7-14P, OGFR-AS1, SNORD60, MT-ATP6, MIR320E, TTC9C, LINC01686, MIR152,
COA1, SNHG19, UNC93B1, MT-ATP8, TONSL-AS1, CHTOP, MT-TK, TERF2, FERMT3, CYB561D2, TRAF7, DRC10, TPCN1, TNNI3, SP1, LINC00996, PKM, G0S2, GDPGP1, RNU6-87P, TOMM22, MIR1229, CNN2, RNU6-2, PHB2,
MT-CO2, PRRT2, PRR19, LARP1, MT-TD, CIB1, MT-TS1, CXCL2, LAMB1, EMG1, COPZ2, LINC02539, NPRL2, PRDX1, UVSSA, YDJC, PARP9, MIR3945, UACA, S100A13, TMEM259, PRR14, MT-TT, RSAD2, DTX3L,
RPS25, APTX, DNAJA1, MDC1, SUMO2, GARIN4, DHX15, ZNF48, EZR-AS1, EHD4-AS1, NDUFV1, MT-TP, PDK2, LIMK2, NDUFV1-DT, MIR7846, TMED7-TICAM2, MKNK2, PPTC7, TRAPPC4, TNFRSF1B, CITED4, TONSL, SNORA73B, SNHG30,
VARS1, BTG1, TUBB, RPL8, SLC16A5, CMPK2, SUOX, APOL3, IRF2BP1, BICDL3P, FGD2, SNORA73A, MIR4749, PRM1, MIR142, KIAA0513, PSMA3, PARP12, MIR330, RN7SL265P, RPS6KB2-AS1, EZR, THRA, MT-CO1, SPMIP3,
CDKN2B-AS1, FUT1
